Relations of Homo sapiens ST7 in curated interaction databases, through Pathway Commons

ST7 interacts with A2ML1 (BioGRID) [PMID 33961781]; AAAS (BioGRID) [PMID 29395067]; ACBD3 (BioGRID) [PMID 29395067]; ACBD5 (BioGRID) [PMID 29395067]; ACP3 (BioGRID) [PMID 33961781]; ACSL3 (BioGRID) [PMID 29395067]; ACTN2 (BioGRID) [PMID 12809483]; ADCY9 (BioGRID) [PMID 29395067]; ALDH3A2 (BioGRID) [PMID 29395067]; ALG9 (BioGRID) [PMID 29395067]; ALOX12B (BioGRID) [PMID 33961781]; ANKLE2 (BioGRID) [PMID 29395067]; ANO6 (BioGRID) [PMID 29395067]; ANXA3 (BioGRID) [PMID 33961781]; ANXA8 (BioGRID) [PMID 33961781]; APOD (BioGRID) [PMID 33961781]; ARFGAP2 (BioGRID) [PMID 29395067]; ARHGAP1 (BioGRID) [PMID 29395067]; ARL6IP5 (BioGRID) [PMID 29395067]; ATF2 (BIND) [PMID 15546613]; ATF6 (BioGRID) [PMID 29395067]; ATG16L1 (BioGRID) [PMID 37689310]; ATL1 (BioGRID) [PMID 29395067]; ATP6AP1 (BioGRID) [PMID 29395067]; ATP6AP2 (BioGRID) [PMID 29395067].
ST7 interacts with ATP6V1F (BioGRID) [PMID 29395067]; AUP1 (BioGRID) [PMID 29395067]; AVPR2 (BioGRID) [PMID 33961781]; AZGP1 (BioGRID) [PMID 33961781]; B4GALT7 (BioGRID) [PMID 33961781]; B4GAT1 (IntAct/BioGRID) [PMID 28514442, 33961781]; BCAP31 (BioGRID) [PMID 29395067]; BICD1 (BioGRID) [PMID 28718761]; BICD2 (BioGRID) [PMID 28718761]; BNIP1 (BioGRID) [PMID 29395067]; BSCL2 (BioGRID) [PMID 33961781]; C19orf25 (BioGRID) [PMID 29395067]; C1QBP (BioGRID) [PMID 29395067]; C1orf43 (BioGRID) [PMID 29395067]; C3AR1 (IntAct/BioGRID) [PMID 28514442, 33961781]; C9orf72 (BioGRID) [PMID 29395067]; CALHM5 (BioGRID) [PMID 33961781]; CAMLG (BioGRID) [PMID 29395067]; CCDC115 (BioGRID) [PMID 29395067]; CCDC47 (BioGRID) [PMID 29395067]; CD244 (IntAct/BioGRID) [PMID 26186194, 28514442]; CDCA3 (BioGRID) [PMID 29395067]; CDH5 (IntAct/BioGRID) [PMID 28514442, 33961781]; CDK5RAP3 (BioGRID) [PMID 29395067]; CDKAL1 (BioGRID) [PMID 29395067].
ST7 interacts with CEMIP2 (BioGRID) [PMID 29395067]; CERS6 (BioGRID) [PMID 35271311]; CHMP7 (BioGRID) [PMID 29395067]; CHP1 (BioGRID) [PMID 29395067]; CHRNA9 (IntAct/BioGRID) [PMID 26186194, 28514442, 33961781]; CHRND (IntAct/BioGRID) [PMID 28514442, 33961781]; CISD2 (BioGRID) [PMID 29395067]; CKAP4 (BioGRID) [PMID 29395067, 34079125]; CLCC1 (BioGRID) [PMID 29395067]; CLCN7 (BioGRID) [PMID 29395067]; CLGN (BioGRID) [PMID 29395067]; CNOT6L (BioGRID) [PMID 29395067]; CNOT9 (BioGRID) [PMID 29395067]; COPS5 (BIND) [PMID 15604093]; CPA4 (BioGRID) [PMID 33961781]; CPD (BioGRID) [PMID 29395067]; CREG1 (BioGRID) [PMID 33961781]; CRELD1 (BioGRID) [PMID 33961781]; CSTA (BioGRID) [PMID 33961781]; CTBS (BioGRID) [PMID 33961781]; CTSB (BioGRID) [PMID 33961781]; CTSH (BioGRID) [PMID 33961781]; CTSV (BioGRID) [PMID 33961781]; CUL4A (BioGRID) [PMID 30945288]; CUL4B (BioGRID) [PMID 30945288].
ST7 interacts with CXCL6 (BioGRID) [PMID 26186194]; CYB5A (BioGRID) [PMID 29395067]; DCAF4 (BioGRID) [PMID 30945288, 32140073]; DDRGK1 (BioGRID) [PMID 29395067]; DDX50 (BioGRID) [PMID 29395067]; DDX54 (BioGRID) [PMID 29395067]; DENND4B (BioGRID) [PMID 29395067]; DGKE (BioGRID) [PMID 29395067]; DHRS13 (BioGRID) [PMID 29395067]; DHRS7 (BioGRID) [PMID 29395067]; DNAJC1 (BioGRID) [PMID 29395067, 33957083]; DNAJC16 (BioGRID) [PMID 29395067, 33957083]; DNAJC25 (BioGRID) [PMID 33957083]; DSG2 (BioGRID) [PMID 29395067]; E2F1 (BIND) [PMID 11799067]; E2F4 (BIND) [PMID 11799067, 15525513, 15782160]; EIF2AK3 (BioGRID) [PMID 29395067]; ELOVL2 (BioGRID) [PMID 29395067]; EMC1 (BioGRID) [PMID 29395067]; EMC10 (BioGRID) [PMID 29395067]; EMC2 (BioGRID) [PMID 29395067]; EMC3 (BioGRID) [PMID 29395067]; EMC4 (BioGRID) [PMID 29395067]; EMC6 (BioGRID) [PMID 29395067]; EMC7 (BioGRID) [PMID 29395067].
ST7 interacts with EMC8 (BioGRID) [PMID 29395067]; EMC9 (BioGRID) [PMID 29395067]; EMD (BioGRID) [PMID 29395067, 34079125]; ENTREP1 (BioGRID) [PMID 26186194]; ENTREP3 (IntAct/BioGRID) [PMID 28514442]; ESYT1 (BioGRID) [PMID 29395067]; ESYT2 (BioGRID) [PMID 29395067]; EVC2 (IntAct/BioGRID) [PMID 26638075]; EVPL (BioGRID) [PMID 33961781]; FAF2 (BioGRID) [PMID 29395067]; FAM241A (BioGRID) [PMID 35271311]; FDFT1 (BioGRID) [PMID 29395067]; FKBP8 (BioGRID) [PMID 29395067, 32877691]; FLAD1 (BioGRID) [PMID 33961781]; FLI1 (BIND) [PMID 15735734]; FNDC3A (BioGRID) [PMID 29395067]; FRAS1 (BioGRID) [PMID 29395067]; GCM1 (BIND) [PMID 15864327]; GDPD3 (BioGRID) [PMID 33961781]; GJD3 (BioGRID) [PMID 34079125]; GM2A (BioGRID) [PMID 33961781]; GORASP2 (BioGRID) [PMID 29395067]; GOSR2 (BioGRID) [PMID 29395067]; GPAT3 (BioGRID) [PMID 29395067]; GPAT4 (BioGRID) [PMID 29395067].
ST7 interacts with GPR21 (IntAct/BioGRID) [PMID 28514442, 33961781]; GPR89A (BioGRID) [PMID 29395067]; GPR89B (BioGRID) [PMID 29395067]; GRAMD1A (BioGRID) [PMID 29395067]; GRAMD1B (BioGRID) [PMID 29395067]; GRIN2A (BioGRID) [PMID 33961781]; GSDMA (BioGRID) [PMID 33961781]; HLA-C (BioGRID) [PMID 29395067]; HLA-DQA1 (BioGRID) [PMID 26186194, 28514442, 33961781]; HMOX2 (BioGRID) [PMID 29395067]; HNRNPL (BioGRID) [PMID 28611215]; HTR3A (IntAct/BioGRID) [PMID 28514442]; IGDCC4 (BioGRID) [PMID 33961781]; IGF2R (BioGRID) [PMID 29395067]; IKBIP (BioGRID) [PMID 29395067]; INF2 (BioGRID) [PMID 29395067]; ITGA5 (BioGRID) [PMID 29395067]; ITGA6 (BioGRID) [PMID 29395067]; ITGAV (BioGRID) [PMID 29395067]; ITGB1 (BioGRID) [PMID 29395067]; ITPR1 (BioGRID) [PMID 29395067]; ITPR2 (BioGRID) [PMID 29395067]; ITPR3 (BioGRID) [PMID 29395067]; IVL (BioGRID) [PMID 33961781]; JPH1 (BioGRID) [PMID 29395067].
ST7 interacts with JUN (BIND) [PMID 15546613]; JUP (BioGRID) [PMID 33961781]; KMT2A (BIND) [PMID 15960974]; KTN1 (BioGRID) [PMID 29395067]; LBR (BioGRID) [PMID 29395067]; LCN2 (BioGRID) [PMID 33961781]; LEMD3 (BioGRID) [PMID 29395067]; LIG3 (BioGRID) [PMID 33961781]; LMAN1 (BioGRID) [PMID 29395067]; LMNB1 (BioGRID) [PMID 29395067]; LMNB2 (BioGRID) [PMID 29395067]; LNPK (BioGRID) [PMID 29395067]; LPGAT1 (BioGRID) [PMID 29395067]; LRIG2 (BioGRID) [PMID 29395067]; LRP3 (BioGRID) [PMID 33961781]; LRRC55 (BioGRID) [PMID 33961781]; LRRC59 (BioGRID) [PMID 29395067, 34079125]; LRRN1 (IntAct/BioGRID) [PMID 28514442]; LRRTM2 (BioGRID) [PMID 26186194]; LSG1 (BioGRID) [PMID 29395067]; MACO1 (BioGRID) [PMID 29395067]; MAGT1 (BioGRID) [PMID 29395067]; MAPK6 (IntAct) [PMID 29426014]; MARCHF4 (BioGRID) [PMID 33961781]; MBOAT2 (BioGRID) [PMID 29395067].
ST7 interacts with MBOAT7 (BioGRID) [PMID 29395067]; MCOLN3 (BioGRID) [PMID 26186194]; MIA3 (BioGRID) [PMID 29395067]; MIB1 (BioGRID) [PMID 29395067, 31462741]; MICAL3 (BioGRID) [PMID 29395067]; MMGT1 (BioGRID) [PMID 29395067]; MOSPD2 (BioGRID) [PMID 29395067]; MTDH (BioGRID) [PMID 29395067]; MXRA7 (BioGRID) [PMID 29395067]; MYOT (BioGRID) [PMID 12809483]; NAPRT (BioGRID) [PMID 33961781]; NBAS (BioGRID) [PMID 29395067]; NCCRP1 (BioGRID) [PMID 33961781]; NDC1 (BioGRID) [PMID 29395067]; NETO2 (BioGRID) [PMID 29395067]; NFKBIA (IntAct/BioGRID) [PMID 21988832]; NFXL1 (BioGRID) [PMID 29395067]; NIPAL1 (BioGRID) [PMID 33961781]; NMRK2 (BioGRID) [PMID 12809483]; NOTCH2 (BioGRID) [PMID 29395067]; NPHS1 (BioGRID) [PMID 33961781]; NPLOC4 (BioGRID) [PMID 29395067]; NSDHL (BioGRID) [PMID 29395067]; NUP155 (BioGRID) [PMID 29395067, 34079125]; NUP210 (BioGRID) [PMID 29395067].
ST7 interacts with NUP35 (BioGRID) [PMID 29395067]; NUP42 (BioGRID) [PMID 29395067]; OR10H2 (BioGRID) [PMID 33961781]; OSBPL11 (BioGRID) [PMID 29395067]; OSBPL8 (BioGRID) [PMID 29395067]; OTULINL (BioGRID) [PMID 31056421]; P2RY6 (IntAct/BioGRID) [PMID 30833792]; PALD1 (BioGRID) [PMID 29395067]; PARP16 (BioGRID) [PMID 29395067]; PBXIP1 (BioGRID) [PMID 29395067]; PCDHAC2 (IntAct/BioGRID) [PMID 28514442, 33961781]; PCDHB11 (IntAct/BioGRID) [PMID 28514442, 33961781]; PCDHB16 (IntAct/BioGRID) [PMID 28514442, 33961781]; PCDHB6 (BioGRID) [PMID 33961781]; PCDHGB5 (BioGRID) [PMID 33961781]; PDCL (BioGRID) [PMID 29395067]; PDE3B (BioGRID) [PMID 29395067]; PDZD8 (BioGRID) [PMID 29395067]; PGRMC1 (BioGRID) [PMID 29395067]; PGRMC2 (BioGRID) [PMID 29395067]; PKMYT1 (BioGRID) [PMID 29395067]; PLA2G4D (BioGRID) [PMID 33961781]; PLXNB2 (BioGRID) [PMID 29395067]; PM20D1 (BioGRID) [PMID 33961781]; POLR2A (BIND) [PMID 15899964].
ST7 interacts with POLR2E (IntAct/BioGRID) [PMID 28514442]; POR (BioGRID) [PMID 29395067]; PREB (BioGRID) [PMID 29395067]; PRKCH (BioGRID) [PMID 29395067]; PRKN (BioGRID) [PMID 35256949]; PRMT5 (BioGRID) [PMID 24453002]; PRNP (BioGRID) [PMID 36543142]; PTDSS1 (BioGRID) [PMID 29395067]; PTGER3 (BioGRID) [PMID 26186194]; PTPN1 (BioGRID) [PMID 29395067, 32877691]; PTPN2 (BioGRID) [PMID 29395067]; PTPRU (IntAct/BioGRID) [PMID 27880917]; RAB29 (BioGRID) [PMID 29395067]; RAB3GAP1 (BioGRID) [PMID 29395067]; RAB3GAP2 (BioGRID) [PMID 29395067]; RAB7A (BioGRID) [PMID 29395067, 34432599]; RABL3 (BioGRID) [PMID 29395067]; RACK1 (BioGRID/HPRD) [PMID 12809483]; RBL2 (BIND) [PMID 15525513]; REEP2 (BioGRID) [PMID 29395067]; REEP4 (BioGRID) [PMID 29395067]; RETREG1 (BioGRID) [PMID 29395067]; RHOA (BioGRID) [PMID 31871319]; RHOG (BioGRID) [PMID 31871319]; RIC3 (BioGRID) [PMID 26186194].
ST7 interacts with RINT1 (BioGRID) [PMID 29395067]; RNF19B (IntAct/BioGRID) [PMID 28514442, 33961781]; RPN1 (BioGRID) [PMID 29395067, 34079125]; RRBP1 (BioGRID) [PMID 29395067]; RXFP1 (BioGRID) [PMID 33961781]; RYBP (IntAct) [PMID 34316702]; S100A14 (BioGRID) [PMID 33961781]; S100A16 (BioGRID) [PMID 33961781]; S100A7 (BioGRID) [PMID 33961781]; S100A7A (BioGRID) [PMID 33961781]; S100A8 (BioGRID) [PMID 33961781]; S100A9 (BioGRID) [PMID 33961781]; SAR1A (BioGRID) [PMID 29395067]; SCAP (BioGRID) [PMID 33961781]; SCD5 (BioGRID) [PMID 29395067]; SCFD1 (BioGRID) [PMID 29395067]; SCN4A (BioGRID) [PMID 33961781]; SDR9C7 (BioGRID) [PMID 33961781]; SEC11A (BioGRID) [PMID 29395067]; SEC16A (BioGRID) [PMID 29395067]; SEC22B (BioGRID) [PMID 29395067]; SEC23B (BioGRID) [PMID 29395067]; SEC24A (BioGRID) [PMID 29395067]; SEC24B (BioGRID) [PMID 29395067]; SEC61B (BioGRID) [PMID 34079125].
ST7 interacts with SEC62 (BioGRID) [PMID 34079125]; SEC63 (BioGRID) [PMID 29395067, 33957083]; SELENOS (BioGRID) [PMID 29395067]; SENP1 (BioGRID) [PMID 29395067]; SENP2 (BioGRID) [PMID 29395067]; SERPINB3 (BioGRID) [PMID 33961781]; SERPINB4 (BioGRID) [PMID 33961781]; SGPL1 (BioGRID) [PMID 29395067]; SIDT2 (BioGRID) [PMID 33961781]; SIM2 (BIND) [PMID 11782478]; SLC12A2 (BioGRID) [PMID 29395067]; SLC15A3 (IntAct/BioGRID) [PMID 30833792]; SLC30A9 (BioGRID) [PMID 29395067]; SLC33A1 (BioGRID) [PMID 29395067]; SLC4A7 (BioGRID) [PMID 29395067]; SLC9A1 (BioGRID) [PMID 29395067]; SMCR8 (BioGRID) [PMID 29395067]; SMIM12 (BioGRID) [PMID 29395067]; SMPD3 (BioGRID) [PMID 33961781]; SMPD4 (BioGRID) [PMID 29395067]; SNAP47 (BioGRID) [PMID 29395067]; SNAPIN (BioGRID) [PMID 12809483]; SNX19 (BioGRID) [PMID 29395067]; SOAT1 (BioGRID) [PMID 29395067]; SOX2 (BioGRID) [PMID 34732716].
ST7 interacts with SPCS2 (BioGRID) [PMID 29395067]; SPCS3 (BioGRID) [PMID 29395067]; SPRR1B (BioGRID) [PMID 33961781]; SQOR (BioGRID) [PMID 33961781]; SRPRA (BioGRID) [PMID 29395067]; SRPRB (BioGRID) [PMID 29395067]; SSR1 (BioGRID) [PMID 29395067, 34079125]; ST7L (BioGRID) [PMID 33961781]; STBD1 (BioGRID) [PMID 29395067]; STIM1 (BioGRID) [PMID 29395067]; STIM2 (BioGRID) [PMID 29395067]; STT3B (BioGRID) [PMID 29395067]; STX18 (BioGRID) [PMID 29395067]; STX5 (BioGRID) [PMID 29395067]; SUCO (BioGRID) [PMID 29395067]; SUN1 (BioGRID) [PMID 29395067]; SUN2 (BioGRID) [PMID 29395067]; SUZ12 (BIND) [PMID 15225548]; SYNE1 (BioGRID) [PMID 29395067]; SYNE2 (BioGRID) [PMID 29395067]; SYNE3 (BioGRID) [PMID 29395067, 34079125]; TACC1 (BioGRID) [PMID 29395067]; TAF1 (BIND) [PMID 15899964]; TAPT1 (BioGRID) [PMID 29395067]; TBC1D20 (BioGRID) [PMID 29395067].
ST7 interacts with TBL2 (BioGRID) [PMID 29395067]; TEX2 (BioGRID) [PMID 29395067]; TEX264 (BioGRID) [PMID 29395067]; TGM1 (BioGRID) [PMID 33961781]; THEM6 (BioGRID) [PMID 29395067]; TMCO1 (BioGRID) [PMID 29395067]; TMEM109 (BioGRID) [PMID 29395067]; TMEM131 (BioGRID) [PMID 29395067]; TMEM131L (BioGRID) [PMID 29395067]; TMEM169 (BioGRID) [PMID 33961781]; TMEM199 (BioGRID) [PMID 29395067]; TMEM201 (BioGRID) [PMID 29395067]; TMEM209 (BioGRID) [PMID 29395067]; TMEM214 (BioGRID) [PMID 29395067]; TMEM38B (BioGRID) [PMID 29395067]; TMEM9 (BioGRID) [PMID 29395067]; TMPO (BioGRID) [PMID 29395067]; TMT1A (BioGRID) [PMID 34079125]; TMX1 (BioGRID) [PMID 29395067]; TMX4 (BioGRID) [PMID 29395067]; TOR1AIP1 (BioGRID) [PMID 29395067]; TOR1AIP2 (BioGRID) [PMID 29395067]; TRIM13 (BioGRID) [PMID 29395067]; TRPM7 (BioGRID) [PMID 29395067]; TTC17 (BioGRID) [PMID 29395067].
ST7 interacts with TTYH1 (BioGRID) [PMID 33961781]; TYMP (BioGRID) [PMID 33961781]; TYW1 (BioGRID) [PMID 29395067]; UBE2J1 (BioGRID) [PMID 29395067]; UBE4A (BioGRID) [PMID 29395067]; UBIAD1 (BioGRID) [PMID 29395067]; UBXN4 (BioGRID) [PMID 29395067]; UBXN8 (BioGRID) [PMID 29395067]; UGT8 (BioGRID) [PMID 29395067]; UNC93B1 (IntAct/BioGRID) [PMID 30833792]; USE1 (BioGRID) [PMID 29395067]; USP33 (BioGRID) [PMID 29395067]; VANGL1 (BioGRID) [PMID 29395067]; VANGL2 (BioGRID) [PMID 29395067]; VAPA (BioGRID) [PMID 29395067]; VAPB (BioGRID) [PMID 29395067]; VEZT (BioGRID) [PMID 29395067]; VKORC1L1 (BioGRID) [PMID 29395067]; VMA21 (BioGRID) [PMID 29395067]; VRK2 (BioGRID) [PMID 29395067]; WDR41 (BioGRID) [PMID 29395067]; XRCC1 (BioGRID) [PMID 33961781]; YKT6 (BioGRID) [PMID 29395067]; ZFYVE9 (BioGRID) [PMID 12809483]; ZMPSTE24 (BioGRID) [PMID 29395067].
ST7 interacts with ZNRF4 (IntAct/BioGRID) [PMID 28514442].